Organism: Homo sapiens
Source: DSigDB
Evidence: PubChem bioassay activity

Targets (35):
- NR5A2 (nuclear receptor subfamily 5 group A member 2)
- DRD3 (dopamine receptor D3)
- HNF4A (hepatocyte nuclear factor 4 alpha)
- EHMT2 (euchromatic histone lysine methyltransferase 2): Potency 11.2202 uM
- ATXN2 (ataxin 2): Potency 19.9526 uM
- GPR55 (G protein-coupled receptor 55): IC50 2.64228 uM
- SMAD3 (SMAD family member 3): Potency 3.9811 uM
- IDH1 (isocitrate dehydrogenase (NADP(+)) 1): Potency 1.4581 uM
- TNF (tumor necrosis factor)
- ATAD5 (ATPase family AAA domain containing 5): Potency 0.0045 uM; Potency 0.0056 uM; Potency 2.81 uM; Potency 4.1078 uM
- IL1B (interleukin 1 beta)
- PRNP (prion protein (Kanno blood group))
- APLNR (apelin receptor)
- GPR183 (G protein-coupled receptor 183)
- EPAS1 (endothelial PAS domain protein 1)
- ABHD5 (abhydrolase domain containing 5, lysophosphatidic acid acyltransferase)
- MDM2 (MDM2 proto-oncogene): Mean Wild 0.18 uM; EC50 0.42 uM; Mean Mutant EC50 1.11 uM
- MAPT (microtubule associated protein tau): Potency 3.5481 uM; Potency 3.9811 uM
- TNFRSF10B (TNF receptor superfamily member 10b)
- NR2E3 (nuclear receptor subfamily 2 group E member 3): IC50 1.921 uM
- XBP1 (X-box binding protein 1): Absolute IC50 (XBP1) 2.43 uM
- AGTR1 (angiotensin II receptor type 1): IC50 18.639 uM
- RGS4 (regulator of G protein signaling 4): Potency 21.1923 uM
- PLIN5 (perilipin 5)
- PAX8 (paired box 8)
- GLP1R (glucagon like peptide 1 receptor): Potency 2.5119 uM
- HTT (huntingtin): Potency 2.2387 uM
- GMNN (geminin DNA replication inhibitor): Potency 0.92 uM
- MITF (melanocyte inducing transcription factor)
- NFE2L2 (NFE2 like bZIP transcription factor 2): Potency 3.6626 uM
- NR2F2 (nuclear receptor subfamily 2 group F member 2)
- TNFSF10 (TNF superfamily member 10)
- MDM4 (MDM4 regulator of p53)
- NCOA2 (nuclear receptor coactivator 2)
- CFTR (CF transmembrane conductance regulator): AC50_uM 0.989 uM

Compound: HELENALIN
